Relations of Homo sapiens DHCR24 in MSigDB transcription factor motif sets, through Pathway Commons

DHCR24 has its expression controlled by ETS2; HNF1A; LEF1; MYOG; PAX4; PCBP1; TFDP1.